Organism: Homo sapiens
Source: Probes & Drugs

Targets (5):
- CYP2D6 (cytochrome P450 family 2 subfamily D member 6 (gene/pseudogene)): biochemical pActivity 5.0
- CYP1B1 (cytochrome P450 family 1 subfamily B member 1): biochemical pActivity 8.0; cellular pActivity 7.19
- CYP1A1 (cytochrome P450 family 1 subfamily A member 1): biochemical pActivity 6.13
- CYP3A4 (cytochrome P450 family 3 subfamily A member 4): biochemical pActivity 4.75
- CYP1A2 (cytochrome P450 family 1 subfamily A member 2): biochemical pActivity 5.92

Compound: DMU2105
